leading strand elongation
Canis lupus familiaris, Gene Ontology annotations

The process in which an existing DNA strand is extended continuously in a 5' to 3' direction by activities including the addition of nucleotides to the 3' end of the strand, complementary to an existing template, as part of DNA replication. Leading strand elongation proceeds in the same direction as the replication fork.

Identifier: GO:0006272
Parent terms: is a DNA strand elongation involved in DNA replication
Aspect: biological process
Evidence codes: IBA biological aspect of ancestor; IEA electronic annotation

Genes annotated directly (4):
- POLE3 (DNA polymerase epsilon 3, accessory subunit): involved in, IEA
- PCNA (proliferating cell nuclear antigen): involved in, IBA; IEA
- POLA1 (DNA polymerase alpha 1, catalytic subunit): involved in, IBA; IEA
- POLE (DNA polymerase epsilon, catalytic subunit): involved in, IBA; IEA
